# arthrogryposis, cleft palate, craniosynostosis, and impaired intellectual development

Organism: Homo sapiens
Source: GenCC gene-disease validity submissions

Genes (1):
- PPP3CA (protein phosphatase 3 catalytic subunit alpha): limited (autosomal dominant, Ambry Genetics); strong (autosomal dominant, Labcorp Genetics (formerly Invitae)) PMID:28942967 PMID:29432562; supportive (autosomal dominant, Orphanet) PMID:28942967 PMID:29432562; strong (autosomal dominant, PanelApp Australia) PMID:29432562 PMID:32593294

Identifier: MONDO:0032642
